Gene list: il18
Species: Homo sapiens
Database: Harmonizome dataset GeneRIF Biological Term Annotations
Description: Interacting selectively and non-covalently with the interleukin-18 receptor. (Gene Ontology, GO_0045515)
Set type: biological term
Association: gene-biological term associations from literature-supported statements describing functions of genes
Measurement: association by literature curation

Genes (129):
DEFB4A, CCL4, CCL5, FASLG, IL15, AIM2, TP53, HSPA1A, CXCL9, TF, THBS1, CXCR2, IL1B, VEGFA, PRTN3, IL6, STAT3, TRA, MYLK, SPP1, FAS, ICAM1, CD70, TNF, IL37,
IL23A, AGT, CCN4, TBX21, ZBTB16, IL18R1, PIK3CA, MIR346, IL18RAP, OCLN, CXCL10, CASP1, VCAM1, ABCA1, CASP3, CXCR4, IL4, VEGFD, IL10, IL32, TGFB1, NUCB2, NFKB1, POMC, P2RX4,
DEFB103B, KRT1, HAVCR1, IFNL3, NLRP3, CRP, HEXD, CCL2, CD48, FABP1, MAPK14, IFNG, IL21, P2RX7, IL1A, SERPINF1, MMP9, IL1R1, CX3CL1, TNFSF12, RIPK2, TLR3, IL1RN, CCL17, TNFSF10,
KRAS, CAMP, IL2, IFI16, IL11, CXCL12, IL12A, PTH, FN1, ITGB1, LEP, AHSG, OLR1, EBI3, ITGA5, IL33, CD44, IL12RB1, AKT1, CASP4, MIR130A, PTEN, IL6R, CST3, ADAM10,
CXCL8, NLRP7, BTK, MYD88, GZMB, SELE, LCN2, MUC1, CRH, GNE, IL18BP, IL18, TLR4, IRF1, PGF, CEBPB, EDN1, ADAM33, HMGB1, IL2RA, CEACAM5, IL6ST, CD80, CLU, IL27,
CCL27, IL12B, ULBP2, TMSB4X
